# Human_aortic_endothelial_cell

Organism: Homo sapiens
Source: Enrichr library Jensen TISSUES
Set type: genes or proteins expressed in a tissue or cell type
Resource: http://tissues.jensenlab.org/

Genes (15):
AKT1 APOE CADM1 CCL2 CXCL8 DNM1 F3 ICAM1 MAPK8 NOS3 NOX4 PCDH8 SELE TNF VCAM1
